microRNA set: proteoglycan biosynthetic process (GO:0030166)
Species: Mus musculus
Database: miEAA, GO Annotations indirect mature

microRNAs (54):
- mmu-miR-29b-3p
- mmu-miR-466l-5p
- mmu-miR-590-3p
- mmu-miR-706
- mmu-miR-9-5p
- mmu-miR-676-3p
- mmu-miR-329-3p
- mmu-miR-3084-3p
- mmu-miR-1249-3p
- mmu-miR-25-3p
- mmu-miR-466d-5p
- mmu-miR-6934-3p
- mmu-miR-665-3p
- mmu-miR-7036a-3p
- mmu-miR-3090-5p
- mmu-miR-6380
- mmu-miR-3087-3p
- mmu-miR-362-3p
- mmu-miR-15a-5p
- mmu-miR-19b-3p
- mmu-miR-367-3p
- mmu-miR-92b-3p
- mmu-miR-210-5p
- mmu-miR-10a-5p
- mmu-miR-466f-3p
- mmu-miR-335-3p
- mmu-miR-466k
- mmu-miR-362-5p
- mmu-miR-1a-3p
- mmu-miR-363-3p
- mmu-miR-149-5p
- mmu-miR-338-5p
- mmu-miR-1188-5p
- mmu-miR-339-5p
- mmu-miR-3082-5p
- mmu-miR-466q
- mmu-miR-346-3p
- mmu-miR-466i-3p
- mmu-miR-467f
- mmu-miR-92a-3p
- mmu-miR-466i-5p
- mmu-miR-29a-3p
- mmu-miR-669c-3p
- mmu-miR-10b-5p
- mmu-miR-7211-5p
- mmu-miR-494-3p
- mmu-miR-1912-3p
- mmu-miR-7052-3p
- mmu-miR-32-5p
- mmu-miR-374b-5p
- mmu-miR-133a-3p
- mmu-miR-340-5p
- mmu-miR-18a-5p
- mmu-miR-3065-5p
